Organism: Homo sapiens
Source: miEAA, miRPathDB GO Biological process mature

microRNAs (3):
hsa-miR-149-5p, hsa-miR-410-3p, hsa-miR-96-5p

microRNA set: negative regulation of telomere maintenance via telomere lengthening
